Organism: Homo sapiens
Source: CellMarker 2.0
Tissue: Uterine cervix
Condition: Cervical cancer

Marker genes (6):
- AKT1 (AKT serine/threonine kinase 1): reported as AKT; experiment (PMID 31239542)
- PECAM1 (platelet and endothelial cell adhesion molecule 1): reported as CD31; experiment (PMID 31239542)
- CD274 (CD274 molecule): reported as PD-L1; experiment (PMID 31239542)
- CXCL12 (C-X-C motif chemokine ligand 12): experiment (PMID 31239542)
- CXCR4 (C-X-C motif chemokine receptor 4): experiment (PMID 31239542)
- EPHB2 (EPH receptor B2): reported as ERK; experiment (PMID 31239542)

Cell type: T helper 2(Th2) cell, Uterine cervix, Cervical cancer
Cell Ontology: CL:0000546
Papers: Targeting CXCL12/CXCR4 and myeloid cells to improve the therapeutic ratio in patient-derived cervical cancer models treated with radio-chemotherapy. British journal of cancer 2019 (PMID 31239542)
